Organism: Homo sapiens
Source: Harmonizome dataset Roadmap Epigenomics Histone Modification Site Profiles
Set type: histone modification site profile
Association: gene-histone modification site profile associations by modification of histone near gene in cell or tissue
Measurement: histone DNA-binding by ChIP-seq

Genes (54):
ZNF98 ZNF117 PCDHGA3 GRIK2 CDKN2A-AS1 OR2F2 OR10H3 OR4C16 PCDHA1 PDIA3P1 OR9G9 LOC285593 PCDHGB2 TIGD7 ZNF300 ZNF561 OR9G1 TYRP1 LOC100507205 SNORA70G OR8H2 ACTL8 ZFP14 ROCK1P1 PEG3
HCN1 SNX16 ZNF137P OR4C6 PCDHA3 PCDHGB8P SNORD115-3 EVX2 ZIM2 CNTN6 OR1F2P MIMT1 TJP1 MIR3916 PA2G4P4 GVINP1 ZNF75A OR5D13 NOS3 SNORD116-7 SLC10A5 ZNF841 THEM4 LRRC28 C10orf53
PCDHGB6 ZNF663P KDM3A SNORD116-5

Set: H3K9me3_CD8 Naive Primary Cells
